Organism: Rattus norvegicus
Source: Gene Ontology annotations
Aspect: biological process
Evidence codes: IBA biological aspect of ancestor; IDA direct assay; IEA electronic annotation; IMP mutant phenotype; ISO sequence orthology; ISS sequence or structural similarity

Genes annotated directly (6):
- Cdk12 (cyclin-dependent kinase 12): involved in, IDA PMID:16537916
- Clk1 (CDC-like kinase 1): involved in, IBA; IEA; ISO
- Esrp1: involved in, ISS; IBA; IEA; ISO
- Pqbp1 (polyglutamine binding protein 1): acts upstream of or within, ISO
- Rbm20 (RNA binding motif protein 20): involved in, IMP PMID:22466703; IBA
- Rbm38 (RNA binding motif protein 38): involved in, IBA; IEA; ISO

Genes annotated directly: involved in, ISO (13):
- Aff2 (ALF transcription elongation factor 2)
- Ahnak (AHNAK nucleoprotein)
- Ccnl1 (cyclin L1)
- Ccnl2 (cyclin L2)
- Clk2 (CDC-like kinase 2)
- Fus (Fus RNA binding protein)
- Hnrnpa1 (heterogeneous nuclear ribonucleoprotein A1)
- Mbnl1
- Mettl4 (methyltransferase 4, N6-adenosine)
- Myod1 (myogenic differentiation 1)
- Rrp1b (ribosomal RNA processing 1B)
- Srrm4 (serine/arginine repetitive matrix 4)
- Zfp326 (zinc finger protein 326)

Genes annotated directly: involved in, ISS; ISO (4):
Celf1, Tra2b, Brdt, Nsrp1

Genes annotated directly: involved in, IEA; ISO (9):
- Ccar2 (cell cycle and apoptosis regulator 2)
- Fam50a (family with sequence similarity 50, member A)
- Fastk (Fas-activated serine/threonine kinase)
- Ildr1 (immunoglobulin-like domain containing receptor 1)
- Ildr2 (immunoglobulin-like domain containing receptor 2)
- Khdrbs1 (KH RNA binding domain containing, signal transduction associated 1)
- Snrnp70 (small nuclear ribonucleoprotein U1 subunit 70)
- Son (SON DNA and RNA binding protein)
- Srsf1

Genes annotated directly: involved in, IBA (13):
Ahnak2, Fblim1, Grsf1, Hnrnph2, Hnrnph3, Hnrnpl, LOC120099267, LOC120102832, Ptbp1, Ptbp2, Ptbp3, Smptb, Zc3h10

Genes annotated directly: involved in, IBA; ISO (5):
- Akap17a (A-kinase anchoring protein 17A)
- Clk4 (CDC-like kinase 4)
- Mbnl2
- Prx (periaxin)
- Mbnl3

Genes annotated directly: involved in, ISS; IBA; ISO (4):
- Esrp2
- Hnrnpf (heterogeneous nuclear ribonucleoprotein F)
- Hnrnph1 (heterogeneous nuclear ribonucleoprotein H1)
- Clk3 (CDC-like kinase 3)

Genes annotated directly: involved in, IEA (5):
- Hnrnpk (heterogeneous nuclear ribonucleoprotein K)
- Rbfox2 (RNA binding fox-1 homolog 2)
- Rbfox3 (RNA binding fox-1 homolog 3)
- Rbpms (RNA binding protein, mRNA processing factor)
- Rbpms2 (RNA binding protein, mRNA processing factor 2)

Further genes annotated to more specific terms (112):
- Acin1 (apoptotic chromatin condensation inducer 1)
- Akr1c1 (aldo-keto reductase family 1, member C1)
- Akt2 (AKT serine/threonine kinase 2)
- Angel2 (angel homolog 2)
- Arb2a (ARB2 cotranscriptional regulator A)
- Arglu1 (arginine and glutamate rich 1)
- Banp (Btg3 associated nuclear protein)
- C1qbp (complement C1q binding protein)
- Cdk11b (cyclin-dependent kinase 11B)
- Cdk11bl1 (cyclin-dependent kinase 11B like 1)
- Celf2 (CUGBP, Elav-like family member 2)
- Celf3 (CUGBP, Elav-like family member 3)
- Celf4 (CUGBP, Elav-like family member 4)
- Celf5 (CUGBP, Elav-like family member 5)
- Celf6 (CUGBP, Elav-like family member 6)
- Dazap1 (DAZ associated protein 1)
- Ddx17 (DEAD-box helicase 17)
- Ddx43 (DEAD-box helicase 43)
- Ddx5 (DEAD-box helicase 5)
- Dyrk1a (dual specificity tyrosine phosphorylation regulated kinase 1A)
- Eif1 (eukaryotic translation initiation factor 1)
- Eif4a3 (eukaryotic translation initiation factor 4A3)
- Ern1 (endoplasmic reticulum to nucleus signaling 1)
- Exosc10 (exosome component 10)
- Fam120a (family with sequence similarity 120 member A)
- Fmr1 (fragile X messenger ribonucleoprotein 1)
- H1f2 (H1.2 linker histone, cluster member)
- H4f3 (H1.3 linker histone, cluster member)
- Habp4 (hyaluronan binding protein 4)
- Hmx2 (H6 family homeobox 2)
- Hnrnpa2b1 (heterogeneous nuclear ribonucleoprotein A2/B1)
- Hnrnpll (heterogeneous nuclear ribonucleoprotein L-like)
- Hnrnpu (heterogeneous nuclear ribonucleoprotein U)
- Hspa1a (heat shock protein family A (Hsp70) member 1A)
- Hspa1b (heat shock protein family A (Hsp70) member 1B)
- Hspa8 (heat shock protein family A (Hsp70) member 8)
- Jmjd6 (jumonji domain containing 6, arginine demethylase and lysine hydroxylase)
- Khdrbs2 (KH RNA binding domain containing, signal transduction associated 2)
- Khdrbs3 (KH RNA binding domain containing, signal transduction associated 3)
- Larp7 (La ribonucleoprotein 7, transcriptional regulator)
- Lmntd2 (lamin tail domain containing 2)
- LOC100359916 (heterogeneous nuclear ribonucleoprotein K-like)
- Magoh (mago homolog, exon junction complex subunit)
- Mettl16 (methyltransferase 16, RNA N6-adenosine)
- Ncbp1 (nuclear cap binding protein subunit 1)
- Nova1
- Nova2
- Npm1 (nucleophosmin 1)
- Nup98 (nucleoporin 98 and 96 precursor)
- Obi1 (ORC ubiquitin ligase 1)
- Pcbp4 (poly(rC) binding protein 4)
- Pik3r1 (phosphoinositide-3-kinase regulatory subunit 1)
- Polr2a (RNA polymerase II subunit A)
- Prdx6 (peroxiredoxin 6)
- Prpf19 (pre-mRNA processing factor 19)
- Puf60
- Qki (QKI, KH domain containing RNA binding)
- Rbfox1 (RNA binding fox-1 homolog 1)
- Rbm10 (RNA binding motif protein 10)
- Rbm11 (RNA binding motif protein 11)
- Rbm14 (RNA binding motif protein 14)
- Rbm15 (RNA binding motif protein 15)
- Rbm15b (RNA binding motif protein 15B)
- Rbm22 (RNA binding motif protein 22)
- Rbm24 (RNA binding motif protein 24)
- Rbm25 (RNA binding motif protein 25)
- Rbm39 (RNA binding motif protein 39)
- Rbm4 (RNA binding motif protein 4)
- Rbm42 (RNA binding motif protein 42)
- Rbm47 (RNA binding motif protein 47)
- Rbm4b (RNA binding motif protein 4B)
- Rbm5 (RNA binding motif protein 5)
- Rbm7 (RNA binding motif protein 7)
- Rbm8a (RNA binding motif protein 8A)
- Rbmx (RNA binding motif protein, X-linked)
- Rbmxl1 (Rbmx like 1)
- Rest (RE1-silencing transcription factor)
- Rnps1 (RNA binding protein with serine rich domain 1)
- Rps13 (ribosomal protein S13)
- Rps26 (ribosomal protein S26)
- Rps6kb1 (ribosomal protein S6 kinase B1)
- Sap18 (Sin3A associated protein 18)
- Sap30bp (SAP30 binding protein)
- Setx (senataxin)
- Sfswap
- Slc38a2 (solute carrier family 38, member 2)
- Slc39a5 (solute carrier family 39 member 5)
- Smn1 (survival of motor neuron 1, telomeric)
- Smu1 (SMU1, DNA replication regulator and spliceosomal factor)
- Snw1 (SNW domain containing 1)
- Srsf10
- Srsf12
- Srsf19
- Srsf2
- Srsf3
- Srsf4
- Srsf5
- Srsf6
- Srsf7
- Srsf9
- Thrap3 (thyroid hormone receptor associated protein 3)
- Thumpd2 (THUMP domain 2 tRNA and snRNA guanosine methyltransferase)
- Tia1 (TIA1 cytotoxic granule-associated RNA binding protein)
- Tmbim6 (transmembrane BAX inhibitor motif containing 6)
- Tra2a (transformer 2 alpha)
- U2af2 (U2 small nuclear RNA auxiliary factor 2)
- Upf1 (UPF1, RNA helicase and ATPase)
- Wtap (WT1 associated protein)
- Ythdc1 (YTH N6-methyladenosine RNA binding protein C1)
- Zbtb7a (zinc finger and BTB domain containing 7A)
- Zfp64 (zinc finger protein 64)
- Zpr1 (ZPR1 zinc finger)

GO term: regulation of RNA splicing
Any process that modulates the frequency, rate or extent of RNA splicing, the process of removing sections of the primary RNA transcript to remove sequences not present in the mature form of the RNA and joining the remaining sections to form the mature form of the RNA.
Identifier: GO:0043484
Parent terms: is a regulation of gene expression; is a regulation of primary metabolic process
Regulates: regulates RNA splicing
Child terms with annotated genes: negative regulation of RNA splicing (32); positive regulation of RNA splicing (44); regulation of mRNA splicing, via spliceosome (119)
